Organism: Mus musculus
Source: Gene Ontology annotations
Aspect: molecular function
Evidence codes: IBA biological aspect of ancestor; IDA direct assay; IEA electronic annotation; IMP mutant phenotype; ISO sequence orthology; ISS sequence or structural similarity

Genes annotated directly (3):
- Sgms2 (sphingomyelin synthase 2): enables, IMP PMID:25605874; IMP PMID:25667419; ISS; IBA; 2 more
- Sgms1 (sphingomyelin synthase 1): enables, IMP PMID:25605874; ISS; IBA; IEA; 2 more
- Samd8 (sterile alpha motif domain containing 8): enables, IDA PMID:25605874; IMP PMID:25605874; IDA PMID:25667419; IMP PMID:25667419; 1 more

GO term: ceramide phosphoethanolamine synthase activity
Catalysis of the reaction: an N-acyl-sphingoid base + CDP-ethanolamine = an N-acyl-sphingoid 1-phosphoethanolamine + CMP + H+.
Identifier: GO:0002950
Parent terms: is a phosphotransferase activity, for other substituted phosphate groups
